Organism: Homo sapiens
Source: Rat Genome Database disease ontology annotations
Evidence codes: EXP inferred from experiment; IAGP association of genotype and phenotype

Genes annotated directly (1):
- OPLAH: EXP from CTD; IAGP from ClinVar; IAGP from OMIM; 6 more

Disease: 5-Oxoprolinase Deficiency
5-Oxoprolinuria can be caused by genetic defects in either of 2 enzymes involved in the gamma-glutamyl cycle of glutathione metabolism: glutathione synthetase (GSS) or 5-oxoprolinase (OPLAH). GSS deficiency (266130) is best characterized as an inborn error of glutathione metabolism, but there is debate as to whether OPLAH deficiency represents a disorder or simply a biochemical condition with no adverse clinical effects because patients lack a consistent clinical picture apart from 5-oxoprolinuria. (OMIM)
Identifier: DOID:9006099
Synonyms: 5-alpha-oxoprolinase deficiency; OPLAHD; OPLAH-RELATED CONDITION; oxoprolinuria due to 5-oxoprolinase deficiency; oxoprolinuria due to oxoprolinase deficiency
Parent terms: is a amino acid metabolic disorder
